Organism: Schizosaccharomyces pombe
Source: PomBase single-locus phenotype annotations

Genes whose perturbation gives this phenotype (1):
- mdn1 (midasin): mdn1-ts26 (amino_acid_mutation, Not assayed or wild type, Western blot assay) PMID:27667686

Phenotype: decreased protein level in large ribosomal subunit precursor
A cell phenotype observed in the vegetative growth phase of the life cycle in which the amount of a protein measured in a complex that is a precursor of the large ribosomal subunit is lower than normal.
Identifier: FYPO:0006782
Synonyms: decreased large ribosomal subunit precursor complex protein level during vegetative growth; decreased protein level in large ribosomal subunit precursor during vegetative growth; decreased protein level in preribosome, large subunit precursor; reduced protein level in large ribosomal subunit precursor
Parent terms: is a abnormal subcellular component during vegetative growth; is a decreased protein level during vegetative growth; is a abnormal protein complex composition
